# midgut development

Organism: Canis lupus familiaris
Source: Gene Ontology annotations
Aspect: biological process
Evidence codes: IEA electronic annotation

The process whose specific outcome is the progression of the midgut over time, from its formation to the mature structure. The midgut is the middle part of the alimentary canal from the stomach, or entrance of the bile duct, to, or including, the large intestine.

Genes annotated directly (2):
- FOXF1 (forkhead box F1): involved in, IEA
- SMO (smoothened, frizzled class receptor): involved in, IEA

Identifier: GO:0007494
Parent terms: is a digestive tract development
